anthrax disease
Homo sapiens, Alliance of Genome Resources disease annotations

A primary bacterial infectious disease that results in infection located in skin, located in lung lymph nodes or located in gastrointestinal tract, has material basis in Bacillus anthracis, transmitted by contact with infected animals or animal products, transmitted by airborne spores or transmitted by ingestion of undercooked meat from infected animals and has symptom skin ulcer, has symptom nausea, has symptom poor appetite, has symptom bloody diarrhea, has symptom fever or has symptom shortness of breath.

Identifier: DOID:7427
Synonyms: anthrax
Parent terms: is a primary bacterial infectious disease; is a Bacillaceae Infections
Evidence codes: IEA electronic annotation

Associated genes (1):
- ANTXR2 (ANTXR cell adhesion molecule 2): implicated via orthology, IEA based on Antxr2 (Rno)
